Organism: Danio rerio
Source: ZFIN single-gene phenotypes, by affected structure or process
Aspect: zebrafish anatomy

Genes whose perturbation gives this phenotype (2):
- rnf213a (ring finger protein 213a): (angiogenesis process quality) rnf213a<zf1060/zf1060>; zf531Tg ZDB-PUB-160430-9
- rspo1 (R-spondin 1): (absent) y1Tg/y1Tg + MO3-rspo1 ZDB-PUB-111027-31; (absent) rspo1<y135/y135>; y1Tg/y1Tg ZDB-PUB-111027-31

Phenotype: middle mesencephalic central artery
Projects rostrally and dorsally from the AMCtA to irrigate the midportion of the midbrain.
Identifier: ZFA:0005078
Synonyms: MMCtA
Parent terms: is a central artery
